Regulator: TARBP2 (TARBP2 subunit of RISC loading complex)
Organism: Homo sapiens
Source: RegNetwork

Targets (9):
EIF2AK2, DICER1, TARBP2, HDHD2, TRAF4, PRKRA, NF2, AGO2, RBM14
